linc complex
Homo sapiens, Harmonizome dataset GO Cellular Component Annotations 2015

Link: http://amigo.geneontology.org/amigo/term/GO:0034993
Set type: cellular component

Genes (7):
SUN1, SUN2, SUN3, SYNE1, SYNE2, SYNE3, SYNE4
